Organism: Homo sapiens
Source: TransmiR v3, ChIP-seq

Level 1: binding at a predicted promoter (52):
hsa-mir-10396a, hsa-mir-11401, hsa-mir-12136, hsa-mir-1302-3, hsa-mir-152, hsa-mir-185, hsa-mir-2467, hsa-mir-3128, hsa-mir-3164, hsa-mir-3180-2, hsa-mir-3180-3, hsa-mir-3180-4, hsa-mir-3194, hsa-mir-3200, hsa-mir-3648-2, hsa-mir-3649, hsa-mir-3680-2, hsa-mir-4298, hsa-mir-4317, hsa-mir-4440, hsa-mir-4441, hsa-mir-4485, hsa-mir-4521, hsa-mir-4669, hsa-mir-4672,
hsa-mir-4676, hsa-mir-4722, hsa-mir-4728, hsa-mir-4742, hsa-mir-4758, hsa-mir-4761, hsa-mir-4793, hsa-mir-499b, hsa-mir-5002, hsa-mir-5093, hsa-mir-548h-2, hsa-mir-6080, hsa-mir-6083, hsa-mir-617, hsa-mir-618, hsa-mir-6511a-2, hsa-mir-6717, hsa-mir-6745, hsa-mir-6753, hsa-mir-6757, hsa-mir-6770-2, hsa-mir-6772, hsa-mir-6775, hsa-mir-6809, hsa-mir-7-3,
hsa-mir-7847, hsa-mir-9898

Level 2: binding at a promoter supported by high-throughput data (17):
- hsa-mir-7110
- hsa-mir-6511b-2
- hsa-mir-3121
- hsa-mir-6872
- hsa-mir-4448
- hsa-mir-3614
- hsa-mir-4774
- hsa-mir-6744
- hsa-mir-591
- hsa-mir-1294
- hsa-mir-5009
- hsa-mir-192
- hsa-mir-625
- hsa-mir-6770-3
- hsa-mir-1278
- hsa-mir-194-2
- hsa-mir-5094

Transcription factor: HIC2 (HIC ZBTB transcriptional repressor 2)
